# SCRT1 (scratch family transcriptional repressor 1)

Organism: Homo sapiens
Source: ChEA3 tissue library, urinary
Content: genes co-expressed with the factor in samples of this tissue

Co-expressed genes (300):
NMRK2, SST, PLK5, OR4A47, RP11-269M20.2, ZYG11AP1, CATSPERG, MSC, MTNR1B, NR0B2, ATP1A3, FAM124A, CFAP61, OR4R2P, RBM20, AC009299.5, KSR1P1, AC006538.4, CEP57L1P1, ZNF598, AC002069.5, RP5-1107A17.2, CBLIF, HMGB1P48, SS18L1,
HNRNPFP1, TRIM63, NBPF17P, ESRRAP1, RP6-186E3.1, RP11-309L24.4, SEPTIN7P4, RP11-552E4.2, ADIPOR1P2, RP11-166J5.1, FAM90A8, RP11-41L14.1, CTD-2033A16.2, RPS2P52, SEPTIN7P5, SPON2, AL050303.12, RP5-1128N12.2, ZFP64P1, POM121L3P, ZNF703, PKD1P6, RPL5P7, BICC1, KCNK9,
RPL7AP73, NUTF2P8, RP11-356O22.4, RP11-296L22.7, RP11-710M11.1, POM121L8P, PRR18, HNRNPCL3, ACTG1P16, PKD1L2, AC002310.13, HSPA8P8, GBP1P1, FRMD8P1, KRT18P42, OR4A46P, AJM1, PIEZO1P2, GJD2, PKNOX2, SV2B, ZNF574, FEM1AP1, RP11-496I2.4, SLC25A1P3,
CCT6P4, DNAJB5P1, HMX1, HOMER2P2, RP11-296P7.4, INSM1, RP11-713C19.2, FKBP4P6, FAM90A9, KCNJ18, EEF1A1P2, NXT1P1, LRFN1, XRCC6P2, NHP2P2, RP11-83J16.1, EIF4A1P7, AC098826.4, RNPS1P1, PLA1A, MKNK2P1, RP11-274J15.2, RPL4P5, CDC42SE1, BCLAF1P1,
LPCAT2BP, KRT18P25, RP5-827C21.1, RP11-377D9.1, AC011530.4, RP3-469D22.1, AC127383.1, LMTK1, BCAR1P1, RPL21P127, RP11-533F5.2, FAM90A14, BHLHA9, AC093698.1, NPM1P14, RP11-227D13.2, RPS2P45, GSC2, GBX2, AC092170.1, FAM90A3, F10, KRT18P17, MYO7B, ZNF807P,
MRPS21P6, RP1-309K20.6, VRK3, RP11-552O4.2, RP5-837M10.1, RGS9BP, ALG1L14P, RP11-361F15.5, NBPF13P, RP11-6K23.1, FEM1AP2, AC037459.4, GPR143, PGGT1BP2, FOXB1, RPL9P18, CTB-33G10.1, SCAF1, HNRNPCL4, MAPK8IP2, AC003006.7, EPHA8, RP11-467L19.11, AC090958.1, KRT8P7,
ERICH3, ACTBP8, CHCHD2P6, PAQR6, EIF4BP8, ZXDA, RP11-2C24.5, ANP32D, RPL7P54, RP11-90H3.1, RP11-463C8.4, URB2, FRG2EP, OSTF1P1, WBP1LP6, FAM90A16, RP11-395C17.1, TBPL2, FCGR2A, CCT7P2, FOXD1, RP11-261C10.8, RPSAP10, FAM90A5, SOCS7,
PBX2P1, SNRPGP16, RP11-424C20.2, SETD1B, BRD9P2, TUBBP1, CAPN15, UTF1, HRK, RP11-405A12.1, PPP1R26P1, ARHGDIA, ZNF282, GNG13, HSP90AA2P, FOXO3B, SMIM45, ATP5F1AP3, SCAND3, FEV, METTL8P1, AP000354.2, RP11-274M17.1, HMGB2P1, ASCL1,
UBL4B, NOXO1, SKI, AC023347.2, NF1P7, RP11-51L5.3, RP11-293B20.2, PHB1P11, RP11-419L20.2, MAP3K10, PRELID3BP6, NUP210P1, FSCN1P1, KIF4B, CASKIN1, RSPH6A, SLC8A2, NF1P5, TNFRSF14, DDIT3, RP11-627K11.1, PPIAP25, ZNF536, TNRC18P3, FBXL19,
TLX3, GAPDHP2, GUCA1B, KRT18P8, CICP20, CTD-2207O23.3, RPL3P10, RP11-274J2.1, HSP90AA4P, RP11-476M19.1, RP11-49C9.2, RP11-366M4.1, ATF4P4, MKRN4P, FASTK, RP11-278L15.6, GJC2, KIF26A, RPL27AP5, PRR12, CTU1, CTD-2571E19.3, SLC51B, GRIN3B, TUBB8P4,
DHX34, AKR1D1P1, ISL2, PAK4, DUS3L, RP11-1H8.4, CNNM1, AC021016.7, CDH17, TOX4P1, CTD-2375G15.1, RPL32P31, TLX1, RP11-388M20.7, YY1, MBD3, KRT8P23, ADGRB1, EEF1A1P8, ZC3H11B, P2RY11, MNX1, POM121L4P, PGAM1P9, TIGD5,
RP11-561B11.1, KRT8P30, AC011406.2, PARP1P1, ZNF142, NTN3, HSPA8P9, SETP14, RP11-276H19.4, HNRNPA1P47, MKI67P1, RP11-536P16.5, ZSCAN5C, RPL7AP11, EEF1GP4, RP11-261C10.7, SPHAR, RP11-384B12.3, KMT2B, AC012354.8, RP11-638L3.4, ZNF646, PRRC2A, CTD-2194F4.2, ZC3H4
